Organism: Candida dubliniensis CD36
Source: Gene Ontology annotations
Aspect: biological process
Evidence codes: IEA electronic annotation

Genes annotated directly (2):
- CD36_83380 (uncharacterized protein): acts upstream of or within, IEA
- CWH41 (Cwh41p): acts upstream of or within, IEA

Further genes annotated to more specific terms (3):
NTH1, TPS1, TPS2

GO term: oligosaccharide metabolic process
The chemical reactions and pathways involving oligosaccharides, molecules with between two and (about) 20 monosaccharide residues connected by glycosidic linkages.
Identifier: GO:0009311
Synonyms: oligosaccharide metabolism
Parent terms: is a carbohydrate metabolic process
Child terms with annotated genes: disaccharide metabolic process (3)
